Duchenne muscular dystrophy (DMD)_Muscle - Striated (Skeletal) (MMHCC)_GSE1025
Homo sapiens, Harmonizome dataset GEO Signatures of Differentially Expressed Genes for Diseases

Study: GSE1025
Link: http://www.ncbi.nlm.nih.gov/geo/query/acc.cgi?acc=GSE1025
Set type: disease perturbation
Association: gene-disease associations by differential expression of gene following disease perturbation
Measurement: gene expression by microarray

Increased expression (300):
ACOT9, SCARB2, ITGB1, PSMC6, NAGK, TTC17, REEP5, ASAH1, SDCBP, AKIRIN2, MZT2A, GADD45A, CYFIP1, RPL7, YJU2, TFDP1, GBA1, MDM2, USP3, NAA30, FBXW11, BAZ1B, SNX5, PSMA5, THBD,
MPP1, SKIC2, PSMD12, VPS26C, PGAP4, BAK1, CD63, TMEM176B, GTPBP4, FOS, VTA1, XBP1, DIO2, ZKSCAN3, DNAJB6, EBP, SNX17, IPO8, NET1, CAPZA1, PLIN2, ELAVL1, HAUS8, IER2, ACTR2,
POMP, THRSP, ARL6IP5, ARPC2, WTAP, PCBP1, RRAD, EPC1, CNPY2, IPO11, EXOC8, STAT1, IRGM, NOP58, TMEM62, RASA1, VPS29, MDP1, USP5, NAA15, MYOD1, HSPA5, CEBPA, DAG1, PSMA3,
MYL4, CHORDC1, CYRIB, LGMN, CAPRIN2, SFR1, RBM18, OSTF1, CLTC, CTSV, RNH1, TPD52L2, TPD52, TUBA1B, ORC4, TADA1, METTL5, GGH, CRYBG1, INPP5K, FMO5, MACROH2A1, OCIAD1, PER1, CRKL,
MAP2K3, RAE1, KLF6, KDM3A, ACTG1, USP8, POMGNT1, ARL5A, ATP6V1E1, TEX30, WDR26, DDX5, PSMB5, CDK8, ROGDI, FKBP1A, EMP1, KLF10, ITM2B, HSPA8, HIVEP1, SLC15A4, G3BP1, SHMT1, PON3,
TCTA, DRC4, EIF2AK2, OSBPL11, FBXO9, BCL10, C9orf85, SYK, CD302, RAPSN, EIF1AY, MAPK6, RARS2, CPNE3, HIF1A, LITAF, CSTB, AP3S1, ZFP36L2, MEF2D, CHRD, CSNK2A1, PRPF38B, APBB1IP, NOCT,
MRPL52, BCL3, FGF11, NFIL3, ADAM9, CD2, ANXA4, KLC4, LGALS1, AEBP1, RDH13, PRMT2IP, ZSWIM1, AP3M1, QSOX1, IST1, CBX1, NOP16, INPPL1, TM9SF2, EIF1AX, RBMS1, LIMS1, TIMM22, USP34,
CHRNB1, EIF4G3, SNX3, IFT27, ZNF777, CD14, SERP1, TSPO, CMPK2, PAPOLA, KCNA6, LMNB1, CAMK2N2, PPP3R1, SHISA5, TMEM43, VPS37C, SH3BP2, TMED9, MORF4L1, DAB2, KPNA2, ACAD9, CEBPD, NEURL3,
TCP1, STRN3, ARPC3, ARIH1, POLR1E, ARID1A, TXNDC9, ZKSCAN5, LRRFIP1, PSME3IP1, GOLGA7, NPC2, SUGT1, C1QC, AGFG1, IL4R, PPRC1, PPIA, MAPK3, G6PD, LAMP2, FOXK2, SSR1, DDB1, ERRFI1,
ARID3B, NCOA1, NEK6, JUNB, PIP4K2A, SEPTIN9, HDAC2, CORO1A, CCAR1, TBC1D21, USO1, LENG9, LIG3, RERE, TUBA1A, TRAF6, FN1, RPS6KC1, AKR1B10, DNAJC9, TUBB6, SF3A1, MORF4L2, EIF3D, CDADC1,
GTF2A1, MPHOSPH10, NTHL1, VAPA, CCL13, CXCL6, XPO7, TULP3, RPN2, METAP1, TMEM37, ACLY, JPT1, STBD1, MRTFA, SLC46A1, DDX50, DAXX, PEPD, SBDS, BCAS2, LGALS8, HAGH, NEDD8, LRRC59,
SEPHS2, DNAJA1, CFAP107, PDCD6IP, RAB18, FBL, CEBPZ, RPS11, IFNGR1, CASP1, MCL1, LUC7L3, UCK2, SKAP2, TMCO1, IGFBPL1, CAV3, PSMB7, TPP1, UTP3, SDHAF1, IRF9, ANPEP, TMED10, POLR1B

Decreased expression (300):
MICOS13, CLK3, ELL, MLYCD, MRPS11, NLRX1, TAF11, UBR7, USP6NL, CCDC12, RANBP3, TST, BOD1L1, ABHD14A, PUM2, SLC9A8, SLC35B2, SLC25A15, CDC16, CDC5L, LARS1, SF3B3, BPNT2, SIVA1, SEC24C,
FAM53A, SLC25A28, XRCC6, WARS1, MRPS31, INTS5, PIK3CA, ZNF598, DMD, VAC14, CFAP418, PRDX2, VEGFB, NCOR1, PIGS, POLR2F, PIGM, SPOP, BAG1, CLK1, YPEL3, ITPA, UBXN8, FMC1, STX1A,
PGF, MICOS10, GTF3A, USP7, EIF2A, ABHD16A, DPF2, SEC16A, SLC35H1, CMTM8, PALM, PSPH, COPS3, GOLM1, CPOX, PAM16, ZBTB45, PIP5K1A, AARS1, ASCC1, NANS, WNT2B, KRTCAP2, FEZ2, SMS,
TRPC4AP, ALG5, SATB1, B9D1, JMJD6, USP39, SOCS2, SAR1A, PDCD7, PPP1R1A, MTOR, STMN4, POLR1H, TM2D2, BRAP, FADS1, NUP62, CADM1, CENPV, CA1, ORMDL3, TBCE, DNAJC4, DDX24, DENND5A,
IMP3, SIAE, PARP6, KAZALD1, PPP6R3, PCYT2, HINT2, HTRA2, ITGB1BP1, ELMOD3, TCOF1, TMEM250, HIGD2A, TBC1D14, NEO1, JAK1, LBR, ISCA2, LTV1, ALAD, PSMD9, WBP1, DTD1, MOCS2, RALA,
NSUN2, NKX2-8, DNAJC1, DLG1, HUWE1, SYF2, CSTF1, RPL18, RAC1, ALG2, FARS2, ADCY4, ETNK1, GNE, DCAF1, SMAP2, SNRPA1, NDST1, PSMD5, PDCD5, APMAP, IPO5, PDXDC1, SMG5, CNOT8,
ZDHHC6, ATOX1, TMEM179B, HDAC5, ALDH2, POLR1A, FBXL3, EIF3K, SLC31A1, SENP6, MRPS21, PES1, ANAPC13, CBR3, PARL, SLC12A4, LEMD2, NUBP1, FAM120A, UBXN6, LRPPRC, COPS7B, APIP, ORC5, WNK2,
IL13, NDUFA8, ADIPOR2, BTD, CASP2, ANAPC16, ADGRL1, ECE1, PLPBP, MYL2, VMA22, SLC35B1, FHL1, COPZ1, NKIRAS1, FKBP4, SMC6, RPF1, DDX27, RRM1, PSME1, DGUOK, COQ3, GPS1, PHPT1,
TAF9, GBF1, HMGCL, FBXO6, ELAVL3, CA12, DAP3, CAST, PON2, ECHS1, FLT4, GPN2, MSL1, VPS25, ANKH, TCEA2, IVD, MEMO1, GNAI3, UNG, LRRC8A, STK11, NFATC3, PPP3CC, COMMD1,
CLCN4, PXMP2, FIBP, ADORA2A, RAP2B, PTPN13, PSMD1, ANKZF1, FGF7, RPS26, TSPAN33, NUP85, PNPT1, SRA1, PTPRN, SYNPO, C11orf58, RXRA, PWP1, SLC10A3, PRTN3, FLCN, MEA1, GRIK5, MPO,
FH, DDX3Y, PTEN, KLF1, RALBP1, FBXW4, KCNJ4, RGS3, ETFDH, MSH2, NHERF2, TIMM8B, MCEE, TIMP3, DUSP12, CXCL12, TTL, BLOC1S1, MCM10, PHF23, KDM3B, REPS1, PRKACB, FAF1, DHRSX,
PIK3R1, TOP3B, HSBP1, HIGD1A, ACTL7B, SVIL, ABL1, POU3F2, C2, FAM162A, CHCHD7, MRPL21, RETSAT, NXPH4, UBE2R2, FRYL, FZD7, MIEN1, PPARA, EPHA8, PEX6, PTCH1, LAPTM4B, ALAS1, UBL5
